Phenotype: Hypercapnia
Species: Homo sapiens
Database: Human Phenotype Ontology gene annotations
Description: Abnormally elevated blood carbon dioxide (CO2) level.
Identifier: HP:0012416
Synonyms: High blood carbon dioxide level; Hypercarbia
Parent terms: is a Abnormal blood carbon dioxide level

Genes with this phenotype in their diseases (16):
- RYR1 (ryanodine receptor 1): Malignant hyperthermia of anesthesia (ORPHA:423, frequent)
- STAC3 (SH3 and cysteine rich domain 3): Bailey-Bloch congenital myopathy (OMIM:255995, 1/1)
- MYL2 (myosin light chain 2): Congenital fiber-type disproportion myopathy (ORPHA:2020, occasional)
- ACTA1 (actin alpha 1, skeletal muscle): Congenital fiber-type disproportion myopathy (ORPHA:2020, occasional)
- NDUFS8 (NADH:ubiquinone oxidoreductase core subunit S8): mitochondrial complex I deficiency, nuclear type 2 (OMIM:618222, 1/1)
- CACNA1S (calcium voltage-gated channel subunit alpha1 S): malignant hyperthermia, susceptibility to, 5 (OMIM:601887); Malignant hyperthermia of anesthesia (ORPHA:423, frequent)
- TPM3 (tropomyosin 3): Congenital fiber-type disproportion myopathy (ORPHA:2020, occasional)
- SEL1L (SEL1L adaptor subunit of SYVN1 ubiquitin ligase): neurodevelopmental disorder with hypotonia, poor growth, dysmorphic facies, and agammaglobulinemia (OMIM:621068, 3/4)
- SELENON (selenoprotein N): Congenital fiber-type disproportion myopathy (ORPHA:2020, occasional)
- FDXR (ferredoxin reductase): multiple mitochondrial dysfunctions syndrome 9B (OMIM:620887, 1/1)
- LRP12 (LDL receptor related protein 12): oculopharyngodistal myopathy 1 (OMIM:164310, 8/47)
- TPM2 (tropomyosin 2): Congenital fiber-type disproportion myopathy (ORPHA:2020, occasional)
- PHOX2B (paired like homeobox 2B): central hypoventilation syndrome, congenital, 1, with or without Hirschsprung disease (OMIM:209880)
- ITGA7 (integrin subunit alpha 7): Congenital fiber-type disproportion myopathy (ORPHA:2020, occasional)
- HACD1 (3-hydroxyacyl-CoA dehydratase 1): Congenital fiber-type disproportion myopathy (ORPHA:2020, occasional)
- MAP3K20 (mitogen-activated protein kinase kinase kinase 20): Congenital fiber-type disproportion myopathy (ORPHA:2020, occasional)
